Organism: Homo sapiens
Source: Rat Genome Database disease ontology annotations
Evidence codes: IAGP association of genotype and phenotype

Genes annotated directly (1):
- DCLRE1B (DNA cross-link repair 1B): IAGP from ClinVar; IAGP from OMIM; IAGP from ClinVar PMID:25741868; 1 more

Disease: autosomal recessive dyskeratosis congenita 8
A dyskeratosis congenita that has material basis in an autosomal recessive mutation of the APOLLO gene on chromosome 1p13.2.
Identifier: DOID:0061284
Synonyms: DCLRE1B-related disorder; DKCB8
Parent terms: is a Autosomal Recessive Dyskeratosis Congenita
